snRNA 3'-end processing
Schizosaccharomyces pombe, Gene Ontology annotations

Any process involved in forming the mature 3' end of an snRNA molecule.

Identifier: GO:0034472
Synonyms: snRNA 3' end processing
Parent terms: is a snRNA processing; is a RNA 3'-end processing
Child terms with annotated genes: U1 snRNA 3'-end processing (3); U2 snRNA 3'-end processing (1); U4 snRNA 3'-end processing (10); U5 snRNA 3'-end processing (5); U6 snRNA 3'-end processing (1)
Aspect: biological process
Evidence codes: ISO sequence orthology

Genes annotated directly (1):
- cti1 (Cut3-interacting exosome subunit Cti1): involved in, ISO

Further genes annotated to more specific terms (13):
cid14, mpn1, mtr3, pac1, rex1, rex3, rrp4, rrp40, rrp41, rrp42, rrp43, rrp45, rrp46
